Organism: Drosophila melanogaster
Source: Gene Ontology annotations
Aspect: molecular function
Evidence codes: IEA electronic annotation; ISS sequence or structural similarity

Genes annotated directly (1):
- Uba4 (Ubiquitin-like activating enzyme 4): enables, IEA; ISS

GO term: molybdopterin-synthase adenylyltransferase activity
Catalysis of the reaction: ATP [molybdopterin-synthase sulfur-carrier protein]-Gly-Gly = diphosphate [molybdopterin-synthase sulfur-carrier protein]-Gly-Gly-AMP.
Identifier: GO:0061605
Parent terms: is a adenylyltransferase activity
